# late endosome membrane

Organism: Sus scrofa
Source: Gene Ontology annotations
Aspect: cellular component
Evidence codes: IBA biological aspect of ancestor; IEA electronic annotation; ISS sequence or structural similarity

The lipid bilayer surrounding a late endosome.

Genes annotated directly (6):
- NPC1 (NPC intracellular cholesterol transporter 1): located in, IEA; ISS
- TMEM59 (transmembrane protein 59): located in, ISS; IEA
- SLC11A1 (solute carrier family 11 member 1): located in, IEA; ISS
- PSEN2 (presenilin 2): located in, ISS; IEA
- GPR65 (G protein-coupled receptor 65): is active in, IEA | located in, IEA
- SLC31A1 (solute carrier family 31 member 1): located in, ISS; IEA

Genes annotated directly: located in, IEA (79):
LAMTOR1, LAMTOR2, PIKFYVE, VPS41, MVB12A, VPS18, ARL8A, NSG1, CLCN3, PLD3, SLC38A9, CYB561A3, STX11, SPAAR, SNX16, RNF13, CD63, LAPTM4B, VPS37B, DYSF, TMEM106B, LAMTOR3, SLC1A1, SLC11A2, A0A5G2QYT7,
MITD1, AP5M1, VAMP8, SLA-DMA, ATG9A, ATP10B, MR1, ARL8B, CLCN6, SLC30A3, STOML1, LAPTM4A, A0A8W4FLU3, SLC39A14, VOPP1, NOTCH1, CHMP4B, TPCN2, CHMP4A, VPS11, MYOF, ABCB6, CDIP1, ABHD6, ENTREP1,
SPPL2A, RAB39A, RAB7A, CDC50A, VPS37C, VPS37D, ABCA5, MAPKAP1, VPS16, VPS4B, SNF8, SLC31A2, TMEM163, VPS33B, PLD1, ANXA6, MICALL1, VPS37A, ELAPOR1, TSPAN15, RILP, SLA-DMB, NTRK1, OSBPL11, KCNK6,
CHMP4C, VPS4A, UBXN6, MVB12B

Genes annotated directly: is active in, IBA | located in, IEA (12):
PIP4P2, VTI1B, LAMP2, ATP13A3, ATP13A2, VPS36, LAMP1, RMC1, PIP4P1, WDR91, BAIAP3, PPP1R1B

Genes annotated directly: is active in, IBA (12):
ATP13A4 ATP13A5 B2M CD68 HLA-DOB LAMP5 MARCHF1 MARCHF8 P15980 P15981 P15983 SLA-DQB1

Further genes annotated to more specific terms (10):
- CHMP1A (charged multivesicular body protein 1A)
- CHMP2A (charged multivesicular body protein 2A)
- CHMP2B (charged multivesicular body protein 2B)
- CHMP5 (charged multivesicular body protein 5)
- CHMP6 (charged multivesicular body protein 6)
- HGS (hepatocyte growth factor-regulated tyrosine kinase substrate)
- PMEL (premelanosome protein)
- RAB27A (RAB27A, member RAS oncogene family)
- RAB27B (RAB27B, member RAS oncogene family)
- SORL1 (sortilin related receptor 1)

Identifier: GO:0031902
Parent terms: is a endosome membrane; part of late endosome
Child terms with annotated genes: multivesicular body membrane (16); cytoplasmic side of late endosome membrane (2)
